Organism: Homo sapiens
Source: ChEA3 tissue library, adipose
Content: genes co-expressed with the factor in samples of this tissue

Co-expressed genes (300):
ATE1, ATF2, AGTPBP1, PKN2, CASD1, ZNF24, ZBTB44, MAP3K2, ZDHHC21, PCMTD1, ARPP19, CCDC50, NR3C1, MBTD1, ZNF680, BNIP2, PTPN4, PIKFYVE, SENP6, KATNBL1, OXR1, ZNF441, TBL1XR1, RAB33B, PPM1A,
MFSD8, ANGEL2, RMND5A, SGK3, ARL5A, CEP120, FHIP2A, DNAJB14, ANO6, GCFC2, MIS18BP1, MKLN1, DPP8, ITCH, CEPT1, KLHL24, UBR3, DENND1B, ZDHHC17, APPL1, RP11-632K20.7, ZC3H11A, NBN, FBXO3, RNF138,
ALG10B, RB1CC1, TENT2, SCAF11, N4BP2L2, SEPSECS, RELCH, CPED1, DCUN1D4, CEP57, CERT1, THUMPD1, TTC33, PIK3CA, TAF9B, TMEM106B, KANSL1L, CCNT2, SESTD1, APOL6, CYP2R1, GHR, AFTPH, PPP4R3B, EXOC5,
CREBRF, RASA2, PEX1, PGGT1B, CRBN, PTAR1, TBC1D12, EIF4EBP2, DCP2, CUL5, RNF180, FCHO2, XPO4, ZHX1, SLC35A3, DICER1, POLI, NR1D2, HCFC2, PDS5A, ZNF84, CLASP2, FBXL3, ZNRF2, ARHGAP12,
HIPK3, ZNF75D, ABCA5, ARB2A, PRKAR1A, STX7, TASOR, KAT2B, BTBD8, PLEKHF2, WWP1, TMEM168, TRMT13, ATP6V1C1, BTAF1, PUS10, MAPK8, SETD7, CSDE1, SAMD8, SMAD4, ZNF776, DOCK11, SLK, KRIT1,
APPBP2, FNIP1, ZBTB41, ZNF25, CEP44, G2E3, CD46, C9orf72, HEATR5B, CCDC39, CPNE3, TAPT1, BRWD1, RBM26, ZNF736, ZNF148, STAU2, ZBTB33, CPNE8, LMBRD2, SKAP2, SERINC1, ACBD5, ITSN2, MBNL1,
EPS15, DDX59, GABPA, HECA, INTS2, HYCC2, DMXL1, STRN, METTL14, ZMYM6, YTHDC2, NR2C1, KTN1, AKAP11, AGBL3, ZNF224, UFL1, DENND11, PJA2, CD2AP, RAB3GAP2, ATG14, ZNF181, SECISBP2L, MYSM1,
MYNN, NAA16, PIK3CB, USPL1, ZNF33A, ZNF354C, SENP7, GPBP1, THAP12, POLK, SHLD2, ATG2B, UBA2, MARCHF7, ZBTB1, NAA30, DDHD2, HBP1, RBMS3, REV1, FPGT, SLC25A40, NHLRC3, MDFIC, ACVR1C,
CPSF6, ZKSCAN8, CEP162, ST8SIA4, DENND4C, KMT5B, ELK4, XRN1, CEP126, DLG1, CCDC186, ATL3, MON2, TRIM33, ASPH, KRR1, CILK1, LPGAT1, PRKAR2B, ZNF107, RNF13, PTPN11, MAN1A2, LTN1, FBXO38,
AGFG1, KLHDC1, RNF19A, CD164, RAB30, SH3GLB1, KLHDC10, PTBP2, FZD4, BRAF, CGGBP1, MTURN, PPP6R3, STAM2, ETNK1, RCOR3, FOXJ3, ZNF615, WASHC4, EIF4E3, ACAP2, ASPA, ZBTB11, CTPS2, FAR1,
SACM1L, SMAD5, PAXBP1, ZMYM5, CMTR2, KLHL28, NAB1, ZNF451, AGO4, VEZT, ZBTB34, PDCD6IP, KDM7A, ZFYVE16, U2SURP, MTMR10, CARF, PDIK1L, USP12, DOP1A, COL25A1, CD36, CBR4, CMPK1, ATOSA,
NRIP1, SREK1IP1, PPP2R5C, CREBL2, SPAG9, TGFBR3, ZNF136, PHKB, ZMYND11, TMEM161B, PTGER3, NSD3, PDE8A, MGAT4A, ZBTB10, GPR155, ESYT2, TENM1, PHF10, RHOQ, DZIP3, ZNF292, SELENOP, PTGR3, ARID4B

Transcription factor: FOXN2 (forkhead box N2)
